chr17 69274653 69285500
Sus scrofa, miEAA, miRBase Cluster precursor

microRNAs (2):
ssc-mir-133a-1, ssc-mir-1
